microphthalmia with limb anomalies
Rattus norvegicus, Alliance of Genome Resources disease annotations

A syndrome that is characterized by autosomal recessive inheritance of bilateral or unilateral clinical anophthalmia or microphthalmia and synostosis, syndactyly, oligodactyly and/or polydactyly that has material basis in homozygous mutation in the SMOC1 gene on chromosome 14q24.

Identifier: DOID:0060861
Synonyms: anophthalmia-syndactyly; anophthalmia-syndactyly syndrome; anophthalmia Waardenburg syndrome; Anophthalmos-syndactyly; anophthalmos with limb anomalies; MLA
Parent terms: is a autosomal recessive disease; is a Waardenburg syndrome
Evidence codes: IEA electronic annotation

Associated genes (1):
- Smoc1 (SPARC related modular calcium binding 1): implicated via orthology, IEA based on SMOC1 (Hsa), Smoc1 (Mmu)
